protein localization to postsynapse
Rattus norvegicus, Gene Ontology annotations

Any process in which a protein is transported to, and/or maintained at the postsynapse, the part of a synapse that is part of the post-synaptic cell.

Identifier: GO:0062237
Parent terms: is a protein localization to synapse
Child terms with annotated genes: protein localization to postsynaptic membrane (53)
Aspect: biological process
Evidence codes: IMP mutant phenotype

Genes annotated directly (1):
- Zdhhc15 (zDHHC palmitoyltransferase 15): involved in, IMP PMID:31189538

Further genes annotated to more specific terms (53):
Vps35, Dlg4, Stx3, Erbb4, Git1, C1ql2, Gnai1, Neto2, Cacng3, Lgi1, Erbb2, Lrrc7, Dlg1, Cacng7, Cnih3, Gphn, Clstn1, Grip1, Rab11a, Grin1, Snap23, Rab8a, Grin2a, Vwc2, Mapk10,
Neto1, Stx4, Nrxn3, Snap47, Gpsm2, Lrrc1, Adam22, Grin2c, Dlg3, Mylk, Vamp4, Nptxr, Grip2, Exoc4, Sacm1l, Dlg2, Vamp2, Nptx2, Lhfpl4, Nsg1, C1ql3, Erbin, Cacng2, Olfm2, Zdhhc2,
Rapsn, Scrib, Nptx1
